positive regulation of calcium-mediated signaling
Homo sapiens, miEAA, miRPathDB GO Biological process mature

microRNAs (1):
hsa-miR-34a-5p
